Organism: Homo sapiens
Source: Enrichr library Rare Diseases GeneRIF ARCHS4 Predictions
Set type: genes associated with a disease
Resource: https://www.ncbi.nlm.nih.gov/gene/about-generif

Genes (200):
LOXL2, GOLGB1, LTBP3, SMTN, MTCL2, NFATC4, PRELP, SERPINF1, DOCK6, KANK2, PTK7, TNS2, PRRC2B, PDGFRB, CTNNB1, DDR2, COL6A1, ALKAL2, GOLGA1, POFUT2, CDC42BPB, DVL3, GAS6, RGR, MPRIP,
PTPN21, PDZRN3, ATN1, EFEMP2, OSMR, KHDC4, COL5A1, SLC24A5, MYO1C, CDO1, PDE10A, TYR, SMARCC2, SH3PXD2A, SUPT6H, ADGRA2, NOTCH2, GPR161, FBLN1, SLC45A2, CTNNA1, PARD3B, TEAD1, COL12A1, SEMA5A,
SPTBN1, MXRA7, MITF, LIMS2, ISLR, SOD3, DAG1, CDH11, ZC3H7B, C1R, OBSL1, CD248, RLBP1, FIBIN, H6PD, EMILIN1, PI16, SLIT3, RP11-624D20.1, GNAT1, PMEL, HEG1, EVC, ADCY6, PDE12,
LHFPL6, BCO1, EPAS1, CHPF, TBC1D16, THSD4, ZSWIM8, FKBP10, COL16A1, FSTL1, DENND2B, ARHGEF17, HSPG2, ARHGAP8, SLC2A10, HDLBP, ATP2B4, GPR143, ADAMTS2, PALLD, KIRREL1, VASN, SRCAP, MXRA8, UBR4,
PLPP3, NID1, SCARF2, PLXNB2, FERMT2, ASXL3, SH3BP4, PCNX4, GPC1, COL6A2, CNN3, LRP1, COL1A2, LTBP2, PTPRM, P3H4, NID2, COL5A2, TIMP2, FBLN5, NT5DC3, IL6ST, TNS1, PCOLCE, EXOC3,
PODN, LAMC1, PPARGC1A, JCAD, NDST1, MFRP, SASH1, CALD1, NCBP1, SPMIP2, LAMA4, SLC12A4, C1QTNF5, MMP2, RPS3AP3, LPP, AFF4, EHD2, ADAM33, PXDN, RP11-30B1.1, MAP4, MRC2, GSTP1, ANXA5,
AEBP1, LAMB1, LAMA2, TP53TG3F, PLEKHA4, SPARC, TYRP1, PARVA, ABL1, MEGF8, MYL9, TANC1, NAV2, FBLN2, ASAP3, YES1P1, TRIO, DAB2, RRH, RP11-463D19.2, PHACTR1, CRIM1, DCHS1, ANKRD52, KMT2A,
RAI1, MLANA, PRPF8, CTD-2540L5.9, CCDC80, RHO, NOTCH3, MYO3A, IGFBP6, TRAM2, FBN1, TNXB, ZNF275, ANAPC1P1, TAGLN, SSC5D, COL1A1, HNRNPCP1, SLC22A8, SERPINH1, RP11-3K24.2, BGN, CNOT12, FKBP9, HUWE1

Gene set: Hemeralopia congenital essential
